microRNA set: Slc39a5
Species: Mus musculus
Database: miEAA, NPInter mature

microRNAs (5):
mmu-miR-411-3p, mmu-miR-330-3p, mmu-miR-379-3p, mmu-miR-326-3p, mmu-miR-183-3p
